microRNA set: alcohol dehydrogenase [NAD(P)+] activity (GO:0018455)
Species: Homo sapiens
Database: miEAA, GO Annotations indirect mature

microRNAs (1):
- hsa-miR-181d-5p
